Organism: Homo sapiens
Source: Gene Ontology annotations
Aspect: biological process
Evidence codes: IEA electronic annotation

Genes annotated directly (1):
- AARS1 (alanyl-tRNA synthetase 1): involved in, IEA

GO term: regulation of cytoplasmic translational fidelity
Any process that modulates the ability of the cytoplasmic translational apparatus to interpret the genetic code.
Identifier: GO:0140018
Parent terms: is a regulation of translational fidelity; is a regulation of cytoplasmic translational elongation
